Organism: Gallus gallus
Source: Gene Ontology annotations
Aspect: molecular function
Evidence codes: IBA biological aspect of ancestor; IEA electronic annotation

Genes annotated directly: enables, IBA (10):
- A0A8V0XTZ4
- DHX15
- DHX29
- DHX32
- DHX33 (DEAH (Asp-Glu-Ala-His) box polypeptide 33)
- DHX34
- DHX37
- DHX57
- TDRD9 (tudor domain containing 9)
- YTHDC2 (YTH domain containing 2)

Genes annotated directly: enables, IEA (26):
LOC101748706 DNA2 MCM3 ZNFX1 AQR DDX21 UPF1 HELZ RECQL5 RTEL1 WRN RECQL HELZ2 BRIP1 ZGRF1 DDX11 ASCC3 IGHMBP2 MOV10 SETX SNRNP200 MCM5 TWNK LOC423693 MOV10L1
BLM

Further genes annotated to more specific terms (74):
- A0A8V0WZX0
- A0A8V1A712
- A0A8V1A7M6
- CHD1L
- CHTF18 (chromosome transmission fidelity factor 18)
- CHTF8 (chromosome transmission fidelity factor 8)
- DDX1
- DDX10
- DDX17
- DDX18
- DDX19
- DDX20
- DDX24
- DDX25
- DDX27
- DDX28
- DDX31
- DDX3X
- DDX4
- DDX41
- DDX42
- DDX43
- DDX46
- DDX47
- DDX49
- DDX5
- DDX51
- DDX52
- DDX54
- DDX55
- DDX59
- DDX6
- DHX30
- DHX35
- DHX36
- DHX38
- DHX40
- DHX58
- DHX8
- EIF4A2 (eukaryotic translation initiation factor 4A2)
- EIF4A3 (eukaryotic translation initiation factor 4A3)
- ERCC3
- ERCC6L
- FANCM (Fanconi anemia complementation group M)
- FBXO18
- G3BP1 (G3BP stress granule assembly factor 1)
- HELB
- HELQ
- HFM1
- IFIH1
- LOC121108097
- LOC121112994
- MCM2 (minichromosome maintenance complex component 2)
- MCM4 (minichromosome maintenance complex component 4)
- MCM6 (minichromosome maintenance complex component 6)
- MCM8 (minichromosome maintenance 8 homologous recombination repair factor)
- MCM9 (minichromosome maintenance 9 homologous recombination repair factor)
- MRE11 (MRE11 homolog, double strand break repair nuclease)
- NAV2 (neuron navigator 2)
- PIF1
- POLQ (DNA polymerase theta)
- RAD50 (RAD50 double strand break repair protein)
- RAD54L2 (RAD54-like 2 (S. cerevisiae))
- RFC3 (replication factor C subunit 3)
- RFC4 (replication factor C subunit 4)
- RFC5 (replication factor C subunit 5)
- RUVBL1 (RuvB like AAA ATPase 1)
- SKIV2L
- SKIV2L2
- SMARCAL1 (SWI/SNF related, matrix associated, actin dependent regulator of chromatin, subfamily a like 1)
- SUPV3L1
- WRNIP1
- XRCC5 (X-ray repair cross complementing 5)
- XRCC6 (X-ray repair cross complementing 6)

GO term: helicase activity
Catalysis of the reaction: ATP + H2O = ADP + phosphate, to drive the unwinding of a DNA or RNA helix.
Identifier: GO:0004386
Synonyms: ATP-dependent helicase activity
Parent terms: is a nucleic acid conformation isomerase activity; is a catalytic activity, acting on a nucleic acid; is a ATP-dependent activity
Child terms with annotated genes: DNA helicase activity (50); RNA helicase activity (63); DNA/RNA helicase activity (6)
